# CACNA1E

Organism: Homo sapiens
Source: miEAA, NPInter mature

microRNAs (12):
- hsa-miR-411-3p
- hsa-miR-129-1-3p
- hsa-miR-129-2-3p
- hsa-miR-34a-3p
- hsa-miR-34c-3p
- hsa-miR-1321
- hsa-miR-138-2-3p
- hsa-miR-874-3p
- hsa-miR-183-3p
- hsa-miR-449a
- hsa-miR-449b-3p
- hsa-miR-379-3p
